# PURB (purine rich element binding protein B)

Organism: Homo sapiens
Source: ChEA3 tissue library, hematopoietic
Content: genes co-expressed with the factor in samples of this tissue

Co-expressed genes (300):
MCL1, TPT1, CHPF2, FBRS, RP11-488L18.4, KLF13, LENG8, SF1, CICP14, FOSL2, MAPK8IP3, VIM, HNRNPL, TGOLN2, DDX17, NUFIP2, SRRM2, H1-10, PPP3R1, ANAPC2, PBX2, SUN2, RPS24, GNA15, WASH5P,
ESYT2, TNRC18, KCNAB2, HNRNPUL1, CIC, MBOAT7, ETS2, KDM5C, RALGDS, KDM2A, MAFK, LSM14B, KLF6, SERTAD2, PPAN-P2RY11, MYO15B, SFPQ, ACIN1, MIDN, ATXN7L3, RP11-958N24.1, ITPRID2, ARHGAP4, ELF4, CLCN7,
AHR, PLXND1, AHNAK, PTP4A1, INPPL1, CCNL1, PKD1P1, REXO1, PPP1R15A, OR2C3, ANXA1, STMN3, PTGER4, ATXN1L, DDX39B, KMT2D, BRD2, ZDHHC20, RP3-431A14.4, CCDC188, MLLT6, PLEKHM2, ZNF618, ARHGEF2, NOP53,
CSRNP1, DLST, PNPLA2, MTA1, SRSF5, RPL26, JUND, FURIN, PER1, RP11-1212A22.1, ATP2A2, SYNGAP1, AC093162.5, PPTC7, GRK2, TBC1D9B, JUNB, LTB4R2, MEF2D, POM121, TMEM259, SPNS2, EIF4H, AKT1, ERF,
KLF16, HDAC10, RP4-816N1.8, DYNLL2, DLG4, RASGRP2, UBQLN1, CLASRP, PARP10, CDKN1B, PBXIP1, LRCH4, SNRNP70, PACS1, PIEZO1, SUGP2, NUMA1, STX16, IFFO2, RPL22, DDX3X, MAPKAPK2, P2RY4, GRIFIN, PRRC2A,
PCNX3, HHEX, UBALD1, TRA2B, ADD1, MGAT4B, DCAF15, SMIM17, ZNF316, MACROH2A1, BAHCC1, CTC-281F24.5, GRIK5, PIM3, PPP6R1, FMNL1, RELA, MTURN, IER2, LAMP1, ZC3H12A, KHNYN, ZDHHC8, ACAP3, TMEM123,
HNRNPUL2, RPL23AP42, CHMP4B, SBF1, FLNA, ADGRE5, FLT3, CABIN1, ARHGEF1, JUN, ARHGAP33, ZNF768, EIF4G2, RAB35, ZNF598, AC000078.5, VSIG10L, SLC12A7, ATXN2L, UBE2E1, NCOR2, ARHGDIA, PRR12, DGKZ, ZYX,
RASAL3, NOP9, CLIP2, RP11-540B6.2, ATP8B4, MYH9, ABHD17A, RIN3, FOSB, IRF2BP2, TET3, EEF2, NRROS, MYADM, SP3, ATG16L2, APLP2, SLC6A6, RALY, DYRK1A, PPP1R9B, DOCK2, PREX1, RUNX1, ILF3,
RPS4X, FUT4, ATF3, ARL8A, GTF2I, PPP2CA, HIPK1, LUZP1, KLC1, MYO9B, TSC22D4, SH3BP1, TLE5, CSNK1G2, HNRNPK, MEGF6, ACADVL, IGHD3-10, NPEPL1, PLXNB2, IGHD2-8, ZMIZ1, ATN1, ZNF865, GRAMD4,
CHD3, KLHL11, CSNK1D, ACTR1B, RPL6, USF2, FAM168B, RPS2P5, PPP1R15B, COL4A5, PLCB2, RAB5C, NEURL4, TRBV27, HNRNPUL2-BSCL2, RAI1, KLF2, GOLGA8N, U2AF2, ZNF219, PIK3R1, GANAB, MTA2, RPS8, AKIRIN1,
NBEAL2, GNB1, DENND3, MAP7D1, KIFC2, MBD6, SBNO2, TGFB1, MARK2, CCNI, RHPN1, MAN2B1, ZXDC, IRAK3, SLC9A3, ZNF185, ZNF512B, CRAMP1, EWSR1, BLTP2, SPN, KRT17P2, LEMD2, SLC75A1, SENP3,
INTS1, CREBZF, TMEM164, CIRBP, KLHL15, BTG2, SSH3, HNRNPA0, F11R, FBRSL1, LIMD2, TNK2, SLC38A10, DAZAP1, MAFG, KRT17P1, BTBD2, KAT8, ARHGAP45, PTBP1, PARVG, FZR1, CYTH1, OSBPL5, PPP1R12C
